hsa-miR-4739
Homo sapiens, Harmonizome dataset TargetScan Predicted Nonconserved microRNA Targets

Link: http://www.targetscan.org/cgi-bin/targetscan/vert_70/targetscan.cgi?mirg=hsa-miR-4739
Set type: microRNA
Association: target gene-microRNA associations predicted using nonconserved miRNA seed sequences
Measurement: association by computational motif search

Genes (852):
CCDC169-SOHLH2, SORCS1, DDR2, ENTPD5, DYTN, SEC31A, APPL2, WDFY2, EFCAB13, AURKA, CMYA5, ZNF35, AGBL3, MPC1, PHB1, KCTD13, CETP, CMKLR1, CLPSL1, ABCB5, NLN, OXCT2, AHCY, RBM43, PPM1M,
UBE2A, CHST14, DDX17, RHBDD2, MYOM1, RTKN, BLTP3A, NAV2, GATA4, KCNJ5-AS1, CPN2, CD300LD-AS1, KLRC3, RAP1GDS1, HMMR, SOHLH2, BACE2, NPR2, HOXB9, RAP1A, NIPAL2, CFAP410, SGMS1, COG6, F11,
NPR1, STK16, ZNF365, GJC2, REG1B, CDHR1, HNF4A, HSD17B13, PEAK1, SIRPG, S1PR5, SLC9C2, CERS2, AR, PTGES, SLAMF7, SNX33, ADAR, HDAC8, TMEM203, FFAR3, IGFBP4, MEPCE, LRP2BP, PAX1,
TMEM62, DFFA, SIRPB1, CD5L, SMR3B, CDH15, RPP25L, ZDHHC18, PNPO, HCLS1, STAG3, SIAH3, NPAP1, PBXIP1, HSD3B7, SLC25A17, PCDHB13, RAB5B, PKLR, GUCA1B, ZFHX3, LTK, CDKAL1, CNNM1, KRT76,
AIPL1, KCNA7, ACER2, TSFM, PLA2G2A, AP1S1, TMEM106C, SLC35D4, CHRNB4, SGSH, MYO9B, BMP7, RNF170, LSG1, WFDC12, MICU1, G6PC3, FZD10, ARRDC5, LINGO1, C22orf39, CCDC172, PRDX5, NEUROD4, CD276,
RNF44, NRSN2, ELMO1, MEIS3, CCNYL1, COL3A1, TNFSF9, TNFSF13B, UCP3, MSS51, BORCS6, CTF1, PHF19, MYBPC3, VWA5B2, ATAT1, DACT1, SRP54, PI4KB, ZNF850, NTRK2, PDK2, SEMA4G, OSBPL3, PRMT2,
ETV6, ZNF518B, CASC3, WBP4, DOCK6, SNX5, ADAMTSL4, HECTD4, DLX2, PHYHD1, IDO2, CDCA8, PIK3C2B, MTMR3, USP37, ZYX, CERCAM, DTX1, BCAT2, PIK3CD, L1TD1, PBX2, GPCPD1, ZNF385A, CHD8,
OCLN, CAPN12, GRN, ZNF552, KSR2, ABCB9, RBM4B, ZNF710, PCDHB9, CUEDC1, SLU7, TMEM217, PCYT1A, KRT38, SMIM9, TMT1A, GPR156, CYP2B6, ARHGAP23, PRAP1, CD8A, MRPL44, FLOT2, VPS37C, HIP1,
METTL21A, XPNPEP3, OPRD1, PURG, CSAD, SYCP3, ARL6IP5, UAP1L1, TM4SF20, DPYSL5, ZFP90, NFYC, MBP, LSAMP, ZNF449, RYR3, TMPRSS5, AHCYL2, FMOD, SLC35F6, PDE6G, LSM8, PPP1R15B, UBXN6, GDF11,
RAB11FIP5, DCTN5, RNF103, CAMSAP1, HNRNPA2B1, LRFN1, SIGLEC14, GFOD1, SLC6A9, BRIP1, LRRTM1, C10orf88, ADISSP, DUOX1, H1-0, ALOX15, MNT, SNU13, PLAGL2, ELP3, TBC1D9B, WDR48, KIF11, CDC50B, ATP8B1,
PHYHIPL, PDGFRB, FADS1, LIMS2, NISCH, PSMD9, COL9A1, NEMP2, GINS1, MON1B, OPA3, LCTL, STAT2, TNFRSF11A, MAPT, DISC1, MSANTD3-TMEFF1, MED26, ZNF480, ZNF302, RAPGEF1, FBN2, CWC27, GABRG2, HGSNAT,
POU4F1, ZNF407, TFCP2L1, GM2A, CHURC1-FNTB, ARL8A, PNO1, SMARCB1, FRMD4A, ZNF493, IL2RB, SIPA1, CLCN7, ADAM21, CUL1, CD44, TSPAN31, MED15, MAX, FNTB, SNX25, LTO1, SART1, EFHC1, SLC15A5,
TMEFF1, ESRRG, ZDHHC8, PRICKLE3, LOC253044, SNAPC3, RNASE11, ASPH, KIAA0513, NIPAL4, TP53INP2, FXN, CETN2, PABIR3, MYCL, VXN, NME9, EOLA1, ZNF559-ZNF177, SPTLC2, KRTAP3-1, SLC38A12, HOXD4, ABCC3, ROBO3,
ZC3H10, CEP68, TRMT10B, TMEM164, IMPA1, TNR, KIF1B, SEM1, TKFC, SGCG, INPP5K, SCGB3A2, SERPINB5, TBC1D24, ANO6, FAXDC2, KCNK15, CD160, ARHGAP1, OMG, SIGLEC9, SNX27, STAC, TTLL5, NANOG,
CS, VARS2, CASP10, TULP3, SLC9A1, SFXN3, RBM6, SVOP, RAB3IL1, L1CAM, CRY2, S100A10, IMP3, LPAR4, SLC1A3, PDPR, RNF41, KCNJ10, DNA2, ALDH2, ZNF177, ZNF687, SAMD9L, C1orf94, PEX11B,
GLB1, CDH13, PRG2, KIF5A, RFK, RBM15B, MAGI1, DTX4, TCF7, MYRF, MPRIP, UBE2O, PAPPA2, PFKFB2, KRT82, OAS2, NIBAN2, GNAQ, MICAL2, PTK2, EHBP1, GOLGA6L1, BKGD, CXCL5, NCAM1,
FSHB, DNAJC21, TFAP2A, TTI1, LRATD2, ITGA11, ADRA1A, LMNA, ELAPOR2, ZNF317, TFG, HDAC11, PPL, SPOP, ARMH3, PMEPA1, FCER1G, KIAA1210, MRPL10, DRD5, P2RX6, TP53AIP1, DDAH2, GOLGA6L6, SLC17A9,
APCDD1L, SYNJ2, TP53I13, DDX18, GTPBP1, MOSPD3, MED27, TRNT1, PAPOLA, NBPF11, NBPF15, CLEC1A, ENTREP2, GNG3, RTL6, ELK4, SHISA5, RERE, FAM234B, GIMAP4, SUPT3H, ECPAS, NFATC2, TNFSF12, UTP11,
USB1, LRRC18, CBX6, SLC2A14, MOB3B, PRAG1, CITED2, RNF19B, TMEM237, IL6R, COQ10A, MAFG, CACHD1, TAP1, MEIOB, KCTD9, NXF1, SLC22A6, ZNF782, SPRING1, ADAM12, KLF3, UBE3C, SQOR, KICS2,
SPIC, SPTLC3, PDE4A, PRPSAP2, XPO4, MAT2A, PPP1R9B, PGPEP1, PHACTR4, LCORL, TAOK2, TTBK1, PTCHD4, RPS24, SAMD7, MIP, HTR2C, PPP1R18, GRIK2, ALOXE3, POLDIP3, CREB3, DNAJC18, RPRD2, TUBG2,
ARHGDIG, TET3, PAFAH1B2, AMZ1, MS4A8, RIOK3, CDC6, CEP41, CHMP5, MS4A6A, SGCA, CENPV, GPC3, BRME1, SYNGR4, WDR91, CCDC32, NCBP3, ZNF71, PRMT6, CYB561D1, CCND3, ERF, NSD2, RFFL,
RAB3D, RCC1, CHST4, FAM169A, FJX1, WNT9B, STX3, PHYKPL, ATXN2, NANP, FBXL7, TSSK6, RBM23, RRM2, EPHA8, LRRC3, DERL3, PIK3C2A, APLNR, RBMS3, PIANP, DNAJC7, HTR2A, OLFML3, BPIFB2,
HPCAL1, SPOCK2, KIR2DS2, NLRC5, RAB14, RELL1, ZNF461, GOLM2, DDX46, HOXA11, KRT71, LAMTOR4, ELOVL7, SLC35A4, ZBTB37, PLEK2, SLC23A2, NSG2, DMKN, FGR, OSTM1, CEP55, PPCDC, CADM1, ADD2,
SLC2A3, KLHL13, DSEL, KIR2DS4, LMNTD1, PLXNA4, ACKR2, SNCAIP, VTA1, SLC30A8, SEC14L3, CD177, OTUD6A, ZNF337, LRRC10, INAFM1, GLYR1, MEF2D, E2F6, ZYG11B, PODXL, BRWD3, ADARB2, SLC29A2, BAZ1A,
LHFPL4, POU2AF1, ALG2, VAV3, SERPINB8, AGTRAP, SIK3, FKBP1A, ISLR, KCNA5, STOM, SPDYE3, TPBGL, ARL13A, DNM1, HTR1F, NDUFS1, STAC2, KBTBD13, INHA, ITGA10, SERPINA1, HMGXB3, FGF23, RIBC1,
ZNF335, CNTD1, COMMD9, SWT1, CIMAP3, CD8B, ARHGEF10, URM1, FATE1, UBE2H, GJB4, CGN, PTBP1, ZNRF1, NALF2, KEL, CAPNS2, KRTAP5-10, ARMCX6, SLC7A8, TGM4, CCDC3, MOXD1, LRRTM2, ZKSCAN5,
RAB39A, PRELID1, IL22RA1, TMEM242, CARTPT, UBQLN4, PRELP, MSN, SLC37A1, TMEM9B, SLC4A2, BPHL, HACL2, IL10, TMEM70, SNX19, CDCA5, ARPC4, PRPF3, ACTR1A, MME, TRAPPC3, IMPDH1, PRRX1, ETNK2,
NT5DC2, OLFML2A, KRTAP4-8, KRT31, ZIC2, KRTAP4-9, PSRC1, NPY2R, PSD4, DARS2, BMERB1, KHK, SPATA12, RHEB, PTPN1, TIMP3, MIGA2, CNOT6L, GPR65, ATP6V1G2, STRN4, FUT2, SHPRH, FSTL3, ABCD1,
DHFR, ZNF70, RASGEF1B, PHB2, SIPA1L3, HPDL, FER1L6, PRRT4, CYP4F22, ZCCHC3, NRN1, NCAN, IQCC, SCRN2, CD93, CCL7, PTMS, CARD18, ARHGAP30, ADGRE5, SULT1A3, SULT1A4, JUND, LSM2, ZBTB2,
HSD3B1, NUAK2, HNRNPD, ABCC4, CNGA2, COLQ, U2SURP, ARMC5, NUTF2, NEGR1, PSMC2, BCL2L13, KRT75, EFCAB5, KRT73, NCAPD2, KLC4, PAFAH1B1, HTR3D, UBIAD1, NECTIN4, STING1, MLKL, THAP7, SPRY3,
NAALADL1, GPRC5B, HNRNPUL1, TMEM80, GOT2, SSH1, CABIN1, RPRD1B, CRTC2, NRXN2, PLA2G3, SLC10A2, GRHL2, ADGRA1, CDC25B, KRTAP5-2, ISLR2, EPO, ZNF185, TMEM102, ADAM30, C11orf86, ORAI1, SEMA3D, EGR1,
MMGT1, GABRE, ASPRV1, ERCC4, SSC4D, AVPR2, STIM1, SIRT2, KRTAP4-11, THBD, TMEM138, ZMYND11, SCUBE1, ITSN1, MTA2, PML, MRPL52, CD79A, HEG1, TLL2, ZNF841, HEATR9, PLTP, ILDR2, CPLX2,
SIGLEC1, HECTD3, SERPIND1, PDS5A, PPP1R12B, MIEF2, NUDT16, RIOX2, RP9, FOSL2, ANKRD27, SEMA4A, CD300LG, RCVRN, FNTA, SPSB1, MAMLD1, SLC34A2, PHF23, AMOT, LOC554223, TMEM214, KRT72, TNS1, RNF181,
TMEM108, RBM42, RND2, NEMP1, ZBTB32, FAM53C, BOD1, LRRC1, TRAK1, AP4E1, C10orf71, DMC1, ASH1L, NUFIP2, FAM181B, SEC31B, SS18, LOC401052, TRPM2, BSN, TPSG1, ZFYVE28, TPMT, HLA-DRB4, C1orf198,
C1QTNF6, ATG2B
